Disease: mitral valve prolapse
Species: Homo sapiens
Database: Rat Genome Database disease ontology annotations
Description: A mitral valve disease where one or both of the cusps of the mitral valve bulge or collapse backward in the left atrium during systole.
Identifier: DOID:988
Synonyms: Barlow's syndrome; Barlow syndrome; click murmur syndrome; click-murmur syndromes; floppy mitral valve; floppy mitral valves
Parent terms: is a mitral valve disease; is a Heart Valve Prolapse
Child terms with annotated genes: X-linked cardiac valvular dysplasia (1); Frank-Ter Haar syndrome (1); Myxomatous Mitral Valve Prolapse 2 (1); MASS Syndrome (3); Myxomatous Mitral Valve Prolapse 3 (1)
Evidence codes: EXP inferred from experiment; IAGP association of genotype and phenotype; IEA electronic annotation; IEP expression pattern; ISS sequence or structural similarity

Genes annotated directly (30):
- ACE (angiotensin I converting enzyme): IEA from GAD PMID:15118671 | severity, IAGP PMID:17379330
- AGT (angiotensinogen): IEA from GAD PMID:15118671 | severity, IAGP PMID:17379330
- ARVCF (ARVCF delta catenin family member): IAGP from ClinVar PMID:25741868
- COL5A1 (collagen type V alpha 1 chain): IAGP from ClinVar PMID:25741868
- DCHS1 (dachsous cadherin-related 1): ISS from MouseDO
- DES (desmin): IEP PMID:27464577
- DYSF (dysferlin): IAGP from ClinVar PMID:11468312
- DZIP1 (DAZ interacting zinc finger protein 1): ISS from MouseDO
- ECEL1 (endothelin converting enzyme like 1): IAGP from ClinVar PMID:23236030
- FBN1 (fibrillin 1): IAGP from ClinVar; IAGP from ClinVar PMID:10874320; IAGP from ClinVar PMID:11826022; 8 more
- FBN2 (fibrillin 2): IAGP from ClinVar PMID:28492532
- FLNA (filamin A): IAGP PMID:24243761
- HLA-B (major histocompatibility complex, class I, B): IAGP PMID:8894996
- KCNE1 (potassium voltage-gated channel subfamily E regulatory subunit 1): IAGP from ClinVar PMID:19716085
- LMCD1 (LIM and cysteine rich domains 1): EXP from CTD PMID:26301497
- LTBP3 (latent transforming growth factor beta binding protein 3): EXP from CTD PMID:25899461
- MECOM (MDS1 and EVI1 complex locus): IAGP from ClinVar PMID:25741868
- MKS1 (MKS transition zone complex subunit 1): IAGP from ClinVar PMID:16415886
- PKD1 (polycystin 1, transient receptor potential channel interacting): IAGP from ClinVar PMID:25741868
- PLAU (plasminogen activator, urokinase): IAGP PMID:15262029
- POC5 (POC5 centriolar protein): IAGP from ClinVar PMID:25642776
- RPS6KA3 (ribosomal protein S6 kinase A3): IAGP from ClinVar PMID:25741868
- SLC39A13 (solute carrier family 39 member 13): IAGP from ClinVar PMID:25741868
- SOS1 (SOS Ras/Rac guanine nucleotide exchange factor 1): IAGP from ClinVar PMID:17143285
- SURF1 (SURF1 cytochrome c oxidase assembly factor): IAGP from ClinVar; IAGP from ClinVar PMID:10443880
- TAB2 (TGF-beta activated kinase 1 (MAP3K7) binding protein 2): IAGP from ClinVar PMID:25741868
- TGFBR1 (transforming growth factor beta receptor 1): IAGP from ClinVar PMID:10025408; IAGP from ClinVar PMID:16596670
- TGFBR2 (transforming growth factor beta receptor 2): IAGP from ClinVar PMID:25741868
- TNXB (tenascin XB): IAGP from ClinVar PMID:25741868
- TSHR (thyroid stimulating hormone receptor): IAGP PMID:10199795

Genes annotated directly: IAGP from ClinVar (5):
NSUN2, SLC17A5, TRPS1, HCFC1, TCF12

Further genes annotated to more specific terms (3):
COL2A1, LOC126862124, SH3PXD2B
